# GO0007165 signal transduction

Organism: Rattus norvegicus
Source: miEAA, miRWalk GO mature

microRNAs (5):
- rno-miR-290
- rno-miR-212-3p
- rno-miR-335
- rno-miR-132-3p
- rno-miR-1-3p
